familial hyperinsulinemic hypoglycemia 7
Rattus norvegicus, Rat Genome Database disease ontology annotations

A hyperinsulinemic hypoglycemia characterized by autosomal dominant inheritance of postexercise hypoglycemia with marked hyperinsulinism that has material basis in mutation in the SLC16A1 gene on chromosome 1p13.2.

Identifier: DOID:0070214
Synonyms: EIHI; exercise-induced hyperinsulinemic hypoglycemia; exercise-induced hyperinsulinism; HHF7; hyperinsulinism due to monocarboxylate transporter 1 deficiency; hyperinsulinism due to SLC16A1 deficiency
Parent terms: is a autosomal dominant disease; is a hyperinsulinemic hypoglycemia
Evidence codes: ISO sequence orthology

Genes annotated directly (1):
- Slc16a1 (solute carrier family 16 member 1): ISO from CTD; ISO from OMIM; ISO from ClinVar PMID:25741868
